Organism: Homo sapiens
Source: MSigDB C2, Enrichment Map gene sets

Genes (8):
- CDK1 (cyclin dependent kinase 1)
- PTCH1 (patched 1)
- CCNH (cyclin H)
- CDC25B (cell division cycle 25B)
- CDK7 (cyclin dependent kinase 7)
- SHH (sonic hedgehog signaling molecule)
- MNAT1 (MNAT1 component of CDK activating kinase)
- CCNB1 (cyclin B1)

Pathway: BIOCARTA_PTC1_PATHWAY
